Bexarotene
Homo sapiens, DSigDB

Evidence: text mining of abstracts

Genes named with it (5):
- ABCA1 (ATP binding cassette subfamily A member 1): PMID 23764200, 21622945, 22926341, 24849361, 24599963
- CD4 (CD4 molecule): PMID 20967196, 19845755, 21872448, 20568590, 23941646, 22508770
- IFNA17 (interferon alpha 17): PMID 22031631, 23149703, 20806174, 20166766, 19603308, 22508770
- PGD (phosphogluconate dehydrogenase): PMID 22223330, 24047423, 21622945, 23823656, 24959987, 23292798
- SLC25A20 (solute carrier family 25 member 20): PMID 24801499, 21726055, 24154719, 24187139, 22732083, 19777233
